uveal melanoma
Rattus norvegicus, Alliance of Genome Resources disease annotations

A uveal cancer that has material basis in uvea pigment cells.

Identifier: DOID:6039
Synonyms: melanoma of uvea
Parent terms: is a melanoma; is a uveal cancer
Evidence codes: IEA electronic annotation

Associated genes (28):
- Eif1a (eukaryotic translation initiation factor 1A): implicated via orthology, IEA based on TIF11 (Sce)
- RT1-S3 (RT1 class Ib, locus S3): marker via orthology, IEA based on HLA-B (Hsa)
- Pramex1 (PRAME like, X-linked 1): marker via orthology, IEA based on PRAME (Hsa)
- RT1-M2 (RT1 class Ib, locus M2): marker via orthology, IEA based on HLA-B (Hsa)
- RT1-CE16 (RT1 class I, locus CE16): marker via orthology, IEA based on HLA-B (Hsa)
- H2-m10.6l (histocompatibility 2, M region locus 10.6 like): marker via orthology, IEA based on HLA-B (Hsa)
- Bap1 (BRCA1 associated deubiquitinase 1): implicated via orthology, IEA based on BAP1 (Hsa) | marker via orthology, IEA based on BAP1 (Hsa)
- Mcam (melanoma cell adhesion molecule): marker via orthology, IEA based on MCAM (Hsa)
- RT1-CE11 (RT1 class I, locus CE11): marker via orthology, IEA based on HLA-B (Hsa)
- RT1-A2 (RT1 class Ia, locus A2): marker via orthology, IEA based on HLA-B (Hsa)
- RT1-M10-ps4 (RT1 class I, locus M10, pseudogene 4): marker via orthology, IEA based on HLA-B (Hsa)
- RT1-CE14 (RT1 class I, locus CE14): marker via orthology, IEA based on HLA-B (Hsa)
- Eif1ax (eukaryotic translation initiation factor 1A, X-linked): implicated via orthology, IEA based on TIF11 (Sce)
- Pramef12 (PRAME family member 12): marker via orthology, IEA based on PRAME (Hsa)
- Gnaq (G protein subunit alpha q): implicated via orthology, IEA based on GNAQ (Hsa)
- Igf1 (insulin-like growth factor 1): marker via orthology, IEA based on IGF1 (Hsa)
- RT1-CE2 (RT1 class I, locus CE2): marker via orthology, IEA based on HLA-B (Hsa)
- Brca2 (BRCA2, DNA repair associated): implicated via orthology, IEA based on BRCA2 (Hsa)
- Kdm5b (lysine demethylase 5B): marker via orthology, IEA based on KDM5B (Hsa)
- Crp (C-reactive protein): marker via orthology, IEA based on CRP (Hsa)
- Kdr (kinase insert domain receptor): marker via orthology, IEA based on KDR (Hsa)
- Mbd4 (methyl-CpG binding domain 4 DNA glycosylase): implicated via orthology, IEA based on MBD4 (Hsa)
- RT1-CE1 (RT1 class I, locus1): marker via orthology, IEA based on HLA-B (Hsa)
- RT1-A1 (RT1 class Ia, locus A1): marker via orthology, IEA based on HLA-B (Hsa)
- Grm1 (glutamate metabotropic receptor 1): implicated via orthology, IEA based on Grm1 (Mmu)
- Vegfa (vascular endothelial growth factor A): marker via orthology, IEA based on VEGFA (Hsa)
- Serpine1 (serpin family E member 1): implicated via orthology, IEA based on SERPINE1 (Hsa)
- Tp53 (tumor protein p53): implicated via orthology, IEA based on tp53 (Dre)
